# abnormal nerve fiber response

Organism: Mus musculus
Source: Mouse Genome Informatics, Mammalian Phenotype annotations of single-gene genotypes

anomaly in the electrophysiological recordings from a single or several nerve fiber(s)

Genes whose perturbation gives this phenotype (12):
- Cacna1a (calcium channel, voltage-dependent, P/Q type, alpha 1A subunit): Cacna1a<tg-la>/Cacna1a<tg-la> PMID:11718712
- Entpd2 (ectonucleoside triphosphate diphosphohydrolase 2): Entpd2<tm1Srob>/Entpd2<tm1Srob> PMID:23959882
- Fmr1 (fragile X messenger ribonucleoprotein 1): Fmr1<tm1Cgr>/Y PMID:18093519
- Gjd2 (gap junction protein, delta 2): Gjd2<tm1Kwi>/Gjd2<tm1Kwi> PMID:18498740
- Grm5 (glutamate receptor, metabotropic 5): Grm5<tm1Rod>/Grm5<+> PMID:18093519
- Hmox2 (heme oxygenase 2): Hmox2<tm1Poss>/Hmox2<tm1Poss> PMID:9405702
- Kcnj11 (potassium inwardly rectifying channel, subfamily J, member 11): Kcnj11<tm1Sse>/Kcnj11<tm1Sse> PMID:11319559; Kcnj11<tm1Sse>/Kcnj11<tm1Sse> PMID:11375491
- Kcnj16 (potassium inwardly-rectifying channel, subfamily J, member 16): Kcnj16<tm1Pess>/Kcnj16<tm1Pess> PMID:21047793
- Pkd2l1 (polycystic kidney disease 2-like 1): Pkd2l1<tm1.1Yuni>/Pkd2l1<tm1.1Yuni> PMID:21625513
- Slc32a1 (solute carrier family 32 (GABA vesicular transporter), member 1): Slc32a1<tm1Yyan>/Slc32a1<tm1Yyan> PMID:17418495
- Stoml3 (stomatin (Epb7.2)-like 3): Stoml3<tm1Glwn>/Stoml3<tm1Glwn> PMID:17167420
- Tmem87a (transmembrane protein 87A): Tmem87a<em1Glwn>/Tmem87a<em1Glwn> PMID:38422143

Further genes annotated to more specific terms (4):
Clrn1 Tacr1 Kcna1 Kcnma1

Identifier: MP:0003477
Synonyms: abnormal nerve fibre response
Parent terms: is a abnormal nervous system electrophysiology
Child terms with annotated genes: abnormal nerve fiber response threshold (1); abnormal nerve fiber response intensity (3); abnormal cochlear nerve fiber response (2)
